# GOBP_BONE_MARROW_DEVELOPMENT

Organism: Mus musculus
Source: MSigDB 2026.2.Mm, GO biological process

bone marrow development

Members (12):
- Mir188 (microRNA 188)
- Asxl1 (ASXL transcriptional regulator 1)
- Lipa (lipase A, lysosomal acid type)
- Blvrb (biliverdin reductase B)
- Lrrc17 (leucine rich repeat containing 17)
- Sbds (SBDS ribosome maturation factor)
- Fancb (Fanconi anemia, complementation group B)
- Trp53 (transformation related protein 53)
- Ptprc (protein tyrosine phosphatase receptor type C)
- Hoxb4 (homeobox B4)
- Ctc1 (CTS telomere maintenance complex component 1)
- Lrp5 (low density lipoprotein receptor-related protein 5)

Exact source: GO:0048539
